microRNA set: GO0042593 glucose homeostasis
Species: Rattus norvegicus
Database: miEAA, miRWalk GO mature

microRNAs (9):
rno-miR-124-3p, rno-miR-133a-3p, rno-miR-133b-3p, rno-miR-190a-5p, rno-miR-30a-5p, rno-miR-30c-5p, rno-miR-328a-3p, rno-miR-338-3p, rno-miR-383-5p
